abnormal branchial basket
Xenopus laevis, Xenbase phenotype annotations

Abnormality of branchial basket.

Identifier: XPO:0101163
Synonyms: abnormality of branchial basket

Genes whose perturbation gives this phenotype (2):
- rmnd5a.L (required for meiotic nuclear division 5 homolog A L homeolog): morpholino injection PMID:35543155
- rmnd5a.S (required for meiotic nuclear division 5 homolog A S homeolog): morpholino injection PMID:35543155
